Organism: Homo sapiens
Source: MSigDB 2026.2.Hs, Human Phenotype Ontology

Members (35):
EDNRA, GTF2IRD1, STX1A, BAZ1B, DNAJC30, ELN, CREBBP, ESR1, EIF4H, CLIP2, PPM1D, FDXR, UBAP2L, RAI1, SLC1A3, VPS37D, TBL2, TMEM270, GTF2I, ARID2, FKBP6, METTL27, BUD23, NAA60, GTF2IRD2,
TNF, SCN1A, TRIO, NCF1, RFC2, LIMK1, GM2A, MLXIPL, EP300, HEXB

Gene list: HP_AUDITORY_HYPERSENSITIVITY
Auditory hypersensitivity. Hyperresponsive to sound that is abnormal in intensity and/or frequency. [PMID:29112858]
Exact source: HP:5200060
